Gene set: sall1
Species: Homo sapiens
Database: Harmonizome dataset GeneRIF Biological Term Annotations
Description: spalt-like transcription factor 1. The protein encoded by this gene is a zinc finger transcriptional repressor and may be part of the NuRD histone deacetylase complex (HDAC). Defects in this gene are a cause of Townes-Brocks syndrome (TBS) as well as bronchio-oto-renal syndrome (BOR). Two transcript variants encoding different isoforms have been found for this gene. [provided by RefSeq, Jul 2008] (NCBI Entrez Gene Database, 6299)
Set type: biological term
Association: gene-biological term associations from literature-supported statements describing functions of genes
Measurement: association by literature curation

Genes (10):
SIX1, SALL4, CDH1, UBE2I, SALL1, GLI3, PTEN, SUMO1, TERF1, NANOG
